Organism: Mus musculus
Source: Alliance of Genome Resources curated wild-type expression (part 4 of 4)
Aspect: anatomical structure
Further genes annotated only to more specific terms: 1019

Genes expressed here, continued:
- Nrgnos: (TS28, RT-PCR) PMID:20693275
- Barhl2: (TS22, RNA in situ) PMID:14998930
- Npr2: (TS22, RNA in situ) PMID:14681479
- Pde4d: (TS22, RNA in situ) PMID:14681479
- Nr4a2: (TS28, RT-PCR) PMID:18784308; (TS22, RNA in situ) PMID:14681479
- Cyp39a1: (TS22, RNA in situ) PMID:14681479
- Slc25a22: (TS22, RNA in situ) PMID:14681479; (TS23, RNA in situ) PMID:21267068
- Crat: (TS22, RNA in situ) PMID:14681479
- Bcat1: (TS20, RNA in situ) PMID:17150414; (TS24, RNA in situ) PMID:17150414; 1 more
- Polr2b: (TS22, RNA in situ) PMID:14681479
- Lrp6: (TS22, RNA in situ) PMID:14681479
- Hipk2: (TS22, RNA in situ) PMID:14681479
- Erh: (TS22, RNA in situ) PMID:14681479
- Jam2: (TS22, RNA in situ) PMID:14681479
- Tpi1: (TS22, RNA in situ) PMID:17626619; (TS22, RNA in situ) PMID:14681479
- Brwd1: (TS20, RNA in situ) PMID:12889071; (TS22, RNA in situ) PMID:14681479
- Ca8: (TS22, RNA in situ) PMID:14681479
- Lhx4: (TS22, RNA in situ) PMID:14681479
- Pex14: (TS22, RNA in situ) PMID:14681479
- Chst3: (TS28, RT-PCR)
- Trp53inp2 (transformation related protein 53 inducible nuclear protein 2): (TS21, RNA in situ) PMID:17238154
- Ggt7: (TS22, RNA in situ) PMID:14681479
- Rec8: (TS22, RNA in situ) PMID:14681479
- Msx3: (TS20, RNA in situ) PMID:8887328; (TS22, RNA in situ) PMID:8887328
- Ca5b: (TS23, RNA in situ) PMID:21267068
- Cbs: (TS23, RNA in situ) PMID:12588964; (TS22, RNA in situ) PMID:14681479; 1 more
- Kcnip2: (TS22, RNA in situ) PMID:14681479; (TS28, RT-PCR) PMID:16112838
- Grn: (TS28, immunohistochemistry) PMID:20737593; (TS28, knock-in reporter) PMID:20737593
- Sv2b: (TS22, RNA in situ) PMID:14681479
- Runx2: (TS28, RT-PCR) PMID:19121369
- Synj1: (TS22, RNA in situ) PMID:14681479
- Pnpo: (TS22, RNA in situ) PMID:14681479
- Nme1: (TS22, RNA in situ) PMID:14681479
- Rdh5: (TS22, RNA in situ) PMID:14681479
- Zeb2: (TS22, RNA in situ) PMID:14681479
- Nnat (neuronatin): (TS23, RNA in situ) PMID:7556909; (TS25, RNA in situ) PMID:7556909; 1 more
- Mknk1: (TS22, RNA in situ) PMID:14681479
- Slc1a2: (TS23, RNA in situ) PMID:21267068; (TS23, RNA in situ) PMID:8601800; 2 more
- Galnt17: (TS22, RNA in situ) PMID:14681479
- Gsn: (TS22, RNA in situ) PMID:14681479
- Plod1: (TS22, RNA in situ) PMID:14681479
- Nkx1-2: (TS22, RNA in situ) PMID:10681422
- Suv39h1: (TS20, RNA in situ) PMID:10202156
- Mcm7: (TS22, RNA in situ) PMID:14681479
- Pde1c: (TS22, RNA in situ) PMID:17953485; (TS22, RNA in situ) PMID:14681479
- Ca2: (TS22, RNA in situ) PMID:14681479
- Dmrtb1: (TS28, RNA in situ) PMID:41630050; (TS20, RNA in situ) PMID:41630050
- Pigc: (TS22, RNA in situ) PMID:14681479
- Plxna3: (TS22, RNA in situ) PMID:14681479
- Meg3 (maternally expressed 3): (TS28, RNA in situ) PMID:16356785
- Tesk2: (TS22, RNA in situ) PMID:14681479
- Gfpt1: (TS22, RNA in situ) PMID:14681479
- Ghitm: (TS22, RNA in situ) PMID:14681479
- Foxj2: (TS22, RNA in situ) PMID:14681479
- Mtmr2 (myotubularin related protein 2): (TS28, RT-PCR)
- Ndufs5: (TS22, RNA in situ) PMID:14681479
- Cpa6: (TS28, RT-PCR) PMID:15950771
- Ppp6r2: (TS23, RNA in situ) PMID:21267068
- Tnrc6a: (TS22, RNA in situ) PMID:14681479
- Nipbl: (TS22, RNA in situ) PMID:14681479
- Prdx6: (TS22, RNA in situ) PMID:14681479
- Epha3 (Eph receptor A3): (TS22, RNA in situ) PMID:14681479
- Acss2: (TS22, RNA in situ) PMID:14681479
- Nrsn2: (TS28, western) PMID:16527258
- Tnk2: (TS28, RNA in situ) PMID:16750431; (TS24, RNA in situ) PMID:16750431; 1 more
- Esr2: (TS26, immunohistochemistry) PMID:17159139
- Agpat3: (TS22, RNA in situ) PMID:14681479
- Ndufb3: (TS22, RNA in situ) PMID:14681479
- Sox4os: (TS28, RT-PCR) PMID:26802803
- Acadl: (TS22, RNA in situ) PMID:14681479
- Uck2 (uridine-cytidine kinase 2): (TS22, RNA in situ) PMID:14681479
- Pgam1: (TS22, RNA in situ) PMID:14681479; (TS22, RNA in situ) PMID:17626619
- Fam114a2: (TS22, RNA in situ) PMID:14681479
- Cdipt: (TS22, RNA in situ) PMID:14681479
- Vldlr: (TS22, RNA in situ) PMID:14681479; (TS28, western) PMID:19393635; 1 more
- Agk: (TS22, RNA in situ) PMID:14681479
- Fgf12: (TS22, RNA in situ) PMID:14681479
- Acad8: (TS22, RNA in situ) PMID:14681479
- Htr2b (5-hydroxytryptamine (serotonin) receptor 2B): (TS28, RT-PCR)
- Fabp3: (TS22, RNA in situ) PMID:14681479
- Cacna1a: (TS28, northern) PMID:9060410
- Mgat3: (TS22, RNA in situ) PMID:14681479
- Phgdh: (TS22, RNA in situ) PMID:14681479
- Cnih1: (TS22, RNA in situ) PMID:14681479
- Elmo2: (TS28, RNA in situ) PMID:31521773; (TS25, RNA in situ) PMID:31521773
- Adipor1: (TS28, RT-PCR)
- Fgf13: (TS22, RNA in situ) PMID:16123981; (TS22, RNA in situ) PMID:14681479
- Tubb6: (TS23, RNA in situ) PMID:21267068
- Flt1: (TS24, immunohistochemistry) PMID:41015105
- Inpp1: (TS22, RNA in situ) PMID:14681479
- Slc22a13: (TS23, RNA in situ) PMID:21267068; (TS22, RNA in situ) PMID:14681479
- Fzd7: (TS22, RNA in situ) PMID:14681479
- Slc35f1: (TS23, RNA in situ) PMID:21267068
- Gyg1: (TS22, RNA in situ) PMID:14681479
- Adipor2: (TS28, RT-PCR)
- Dlst: (TS22, RNA in situ) PMID:14681479; (TS22, RNA in situ) PMID:17626619
- Pcca: (TS22, RNA in situ) PMID:14681479
- Csl: (TS22, RNA in situ) PMID:14681479; (TS22, RNA in situ) PMID:17626619
- Cpxm1: (TS22, RNA in situ) PMID:14681479
- Cck: (TS25, RNA in situ) PMID:18462884; (TS21, RNA in situ) PMID:18462884; 5 more
- Efna5: (TS22, RNA in situ) PMID:14681479
- Abcg4: (TS22, RNA in situ) PMID:14681479
- Elovl2: (TS22, RNA in situ) PMID:14681479
- Gsta4: (TS22, RNA in situ) PMID:14681479
- Pecam1: (TS20, immunohistochemistry) PMID:33575260
- Olfm1: (TS22, RNA in situ) PMID:15927402; (TS24, RNA in situ) PMID:15927402; 1 more
- Drd1 (dopamine receptor D1): (TS22, RNA in situ) PMID:14681479
- Ptdss1: (TS22, RNA in situ) PMID:14681479
- Pole4: (TS22, RNA in situ) PMID:14681479
- Gstm2: (TS22, RNA in situ) PMID:14681479
- Gsx1: (TS21, RNA in situ) PMID:8589431; (TS22, RNA in situ) PMID:14681479
- Hoxd4: (TS20, RNA in situ) PMID:2576400
- Prss12 (serine protease 12 neurotrypsin (motopsin)): (TS28, RT-PCR)
- Il10rb: (TS22, RNA in situ) PMID:14681479
- Ptgis (prostaglandin I2 (prostacyclin) synthase): (TS22, RNA in situ) PMID:14681479
- Chrd: (TS22, RNA in situ) PMID:14681479
- Rorb: (TS22, RNA in situ) PMID:14681479; (TS22, RNA in situ) PMID:17953485
- Dbt: (TS22, RNA in situ) PMID:14681479
- Drd2: (TS22, RNA in situ) PMID:14681479
- Sfrp4: (TS22, RNA in situ) PMID:14681479
- Syt4: (TS22, RNA in situ) PMID:14681479
- Arhgap5: (TS22, RNA in situ) PMID:17953485; (TS22, RNA in situ) PMID:14681479
- Akt1: (TS22, RNA in situ) PMID:9620559
- Slc6a8: (TS22, RNA in situ) PMID:14681479
- Acsl5: (TS23, RNA in situ) PMID:21267068
- Serpinf1 (serine (or cysteine) peptidase inhibitor, clade F, member 1): (TS22, RNA in situ) PMID:14681479
- Cdk4: (TS22, RNA in situ) PMID:14681479
- Hmox2 (heme oxygenase 2): (TS22, RNA in situ) PMID:14681479
- Gdi1: (TS20, RNA in situ) PMID:7543319
- Me1: (TS22, RNA in situ) PMID:14681479
- Prkar1b: (TS22, RNA in situ) PMID:14681479
- Nek7: (TS22, RNA in situ) PMID:14681479
- Ntng1: (TS20, RNA in situ) PMID:11804778
- Foxp1: (TS27, RNA in situ) PMID:12711548; (TS21, RNA in situ) PMID:12711548
- Slc41a3: (TS22, RNA in situ) PMID:14681479
- Rtn4: (TS26, immunohistochemistry) PMID:22860215; (TS23, RT-PCR) PMID:22860215; 3 more
- Mbp: (TS22, RNA in situ) PMID:9373029; (TS28, immunohistochemistry) PMID:27680501
- Gusb: (TS22, RNA in situ) PMID:14681479
- Pfkp: (TS22, RNA in situ) PMID:17626619; (TS22, RNA in situ) PMID:14681479
- Gpr88: (TS22, RNA in situ) PMID:14681479
- Hnf1b: (TS22, RNA in situ) PMID:14681479
- Slc10a4: (TS23, RNA in situ) PMID:21267068
- Tacr1 (tachykinin receptor 1): (TS24, immunohistochemistry) PMID:23103168; (TS24, immunohistochemistry) PMID:28583412; 2 more
- Fgfr2 (fibroblast growth factor receptor 2): (TS22, RNA in situ) PMID:16364898; (TS22, RNA in situ) PMID:14681479; 1 more
- Ugt1a2: (TS23, RNA in situ) PMID:21267068
- Cdh10: (TS22, RNA in situ) PMID:14681479
- Pcyt2 (phosphate cytidylyltransferase 2, ethanolamine): (TS22, RNA in situ) PMID:14681479
- Rbm11 (RNA binding motif protein 11): (TS22, RNA in situ) PMID:14681479
- Atp6v1h: (TS22, RNA in situ) PMID:14681479
- Dact1: (TS28, knock-in reporter) PMID:24681206
- Spr: (TS22, RNA in situ) PMID:14681479
- Adam21: (TS28, RT-PCR)
- Pde2a: (TS22, RNA in situ) PMID:14681479
- Rpn1: (TS22, RNA in situ) PMID:14681479
- Ferd3l: (TS23, RT-PCR) PMID:11472856; (TS26, RT-PCR) PMID:11472856; 1 more
- Lmbr1l: (TS28, RT-PCR)
- Nme7: (TS22, RNA in situ) PMID:14681479
- Pds5b: (TS22, RNA in situ) PMID:14681479
- Pcna: (TS22, immunohistochemistry) PMID:14643678
- Sdhb: (TS22, RNA in situ) PMID:17626619; (TS22, RNA in situ) PMID:14681479
- Tgfbr1: (TS28, RT-PCR); (TS22, RNA in situ) PMID:14681479
- Ndufb10: (TS22, RNA in situ) PMID:14681479
- Mpl: (TS26, immunohistochemistry) PMID:20667107; (TS27, immunohistochemistry) PMID:20667107; 2 more
- Podxl2: (TS20, RNA in situ) PMID:15953540
- Ifi44l: (TS23, RNA in situ) PMID:21267068
- Zfp40 (zinc finger protein 40): (TS21, RNA in situ) PMID:8432396; (TS20, RNA in situ) PMID:8432396
- Son: (TS22, RNA in situ) PMID:14681479
- Dld (dihydrolipoamide dehydrogenase): (TS22, RNA in situ) PMID:14681479; (TS22, RNA in situ) PMID:17626619
- Arid1b: (TS22, RNA in situ) PMID:14681479
- Cnih2: (TS22, RNA in situ) PMID:14681479
- Enah (ENAH actin regulator): (TS28, western) PMID:10069337
- Paxbp1: (TS22, RNA in situ) PMID:14681479
- St8sia4: (TS27, northern) PMID:9231707
- Nkx3-2: (TS22, RNA in situ) PMID:14681479
- St6galnac3: (TS22, RNA in situ) PMID:14681479
- Rps6ka2: (TS22, RNA in situ) PMID:14681479
- Fyn: (TS22, RNA in situ) PMID:14681479
- Plpp1: (TS22, RNA in situ) PMID:14681479
- Col6a1: (TS22, RNA in situ) PMID:14681479
- Slc35f2: (TS22, RNA in situ) PMID:14681479; (TS23, RNA in situ) PMID:21267068
- Cds1: (TS22, RNA in situ) PMID:14681479
- Pde3b: (TS22, RNA in situ) PMID:14681479
- Dgat2: (TS22, RNA in situ) PMID:14681479
- Zeb1: (TS22, immunohistochemistry) PMID:14643678
- Hpgds: (TS22, RNA in situ) PMID:14681479
- Rpp25: (TS22, RNA in situ) PMID:14681479
- Slc6a7: (TS23, RNA in situ) PMID:21267068
- Ap2b1 (adaptor-related protein complex 2, beta 1 subunit): (TS22, RNA in situ) PMID:14681479
- Slc14a2: (TS22, RNA in situ) PMID:14681479
- Adcy3: (TS22, RNA in situ) PMID:14681479; (TS28, RNA in situ) PMID:16615126
- Cbx5: (TS22, RNA in situ) PMID:14681479
- Shox2: (TS23, RNA in situ) PMID:9466998; (TS24, RNA in situ) PMID:9466998
- Thbs4: (TS28, RT-PCR)
- Aspa: (TS22, RNA in situ) PMID:14681479
- Zfhx2: (TS22, RNA in situ) PMID:16257534
- Adcy7: (TS28, RT-PCR); (TS22, RNA in situ) PMID:14681479; 2 more
- Ddo: (TS22, RNA in situ) PMID:14681479
- Bub1: (TS22, RNA in situ) PMID:14681479
- Cdca7: (TS22, RNA in situ) PMID:14681479
- Echs1: (TS22, RNA in situ) PMID:14681479
- Ncf1 (neutrophil cytosolic factor 1): (TS22, RNA in situ) PMID:14681479
- Foxb2: (TS22, RNA in situ) PMID:14681479; (TS27, RNA in situ) PMID:8861101
- Mgst3: (TS22, RNA in situ) PMID:14681479
- Abcf2: (TS22, RNA in situ) PMID:14681479
- Pank1: (TS22, RNA in situ) PMID:14681479
- Sox8: (TS22, knock-in reporter) PMID:11564878; (TS20, RNA in situ) PMID:11564878
- Gabrp: (TS28, RT-PCR)
- Tsc22d1 (TSC22 domain family, member 1): (TS22, RNA in situ) PMID:14681479
- Zfp945: (TS23, RNA in situ) PMID:21267068
- Aldob: (TS22, RNA in situ) PMID:17626619
- Foxm1: (TS22, RNA in situ) PMID:14681479
- Maz: (TS22, RNA in situ) PMID:14681479
- Dclk2: (TS22, RNA in situ) PMID:14681479
- Nfia: (TS22, RNA in situ) PMID:14681479
- Kcnj6: (TS22, RNA in situ) PMID:17953485; (TS22, RNA in situ) PMID:14681479
- Galnt1: (TS22, RNA in situ) PMID:14681479
- Wnt10b: (TS22, RNA in situ) PMID:14681479
- Foxp2: (TS24, immunohistochemistry) PMID:30697732; (TS28, immunohistochemistry) PMID:21935935; 3 more
- Pla2g12a: (TS22, RNA in situ) PMID:14681479
- Bnip3l: (TS22, RNA in situ) PMID:14681479
- Tcf7l2: (TS22, RNA in situ) PMID:14681479; (TS22, RNA in situ) PMID:17953485
- Rrm1: (TS22, RNA in situ) PMID:14681479
- Gdi2: (TS22, RNA in situ) PMID:14681479
- Wdr45: (TS28, western) PMID:34799629
- Tle3: (TS22, RNA in situ) PMID:14681479
- Hoxa4: (TS20, RNA in situ) PMID:2889208; (TS20, RNA in situ) PMID:2576400; 3 more
- Mvk: (TS22, RNA in situ) PMID:14681479
- Acp2: (TS22, RNA in situ) PMID:14681479
- Calm2: (TS22, RNA in situ) PMID:14681479; (TS22, RNA in situ) PMID:25519244; 1 more
- Lgr5: (TS21, RNA in situ) PMID:9920770
- Cdh4: (TS20, immunohistochemistry) PMID:8612964; (TS22, RNA in situ) PMID:14681479
- Gch1: (TS22, RNA in situ) PMID:14681479
- Chrnb2: (TS22, RNA in situ) PMID:14681479
- Gpr26: (TS22, RNA in situ) PMID:17363172
- Dkk4: (TS22, RNA in situ) PMID:14681479
- Mypop: (TS23, RNA in situ) PMID:21267068
- Drg1: (TS22, RNA in situ) PMID:14681479
- Cnot9 (CCR4-NOT transcription complex, subunit 9): (TS28, western) PMID:21741365
- Pgm2l1: (TS22, RNA in situ) PMID:14681479
- Slc38a7: (TS22, RNA in situ) PMID:14681479
- Glrx2: (TS22, RNA in situ) PMID:14681479
- Parva: (TS22, RNA in situ) PMID:14681479
- Atp6ap1: (TS22, RNA in situ) PMID:14681479
- Hecw1 (HECT, C2 and WW domain containing E3 ubiquitin protein ligase 1): (TS22, RNA in situ) PMID:14681479
- Ntan1: (TS22, RNA in situ) PMID:14681479
- Bhlhe22: (TS22, RNA in situ) PMID:14681479
- Slc35e4: (TS22, RNA in situ) PMID:14681479
- Smpd3: (TS22, RNA in situ) PMID:14681479
- Acvr1: (TS20, RNA in situ) PMID:7577669
- Pld2: (TS22, RNA in situ) PMID:14681479
- Atp11a (ATPase, class VI, type 11A): (TS28, RNA in situ) PMID:11015572
- Nrn1: (TS28, RT-PCR) PMID:18265009
- B4galt3: (TS22, RNA in situ) PMID:14681479
- Fh1: (TS22, RNA in situ) PMID:14681479; (TS22, RNA in situ) PMID:17626619
- Gata3: (TS22, RNA in situ) PMID:14681479
- Cdk5: (TS23, RNA in situ) PMID:8090221; (TS22, RNA in situ) PMID:14681479
- Kremen1: (TS22, RNA in situ) PMID:14681479
- Ide: (TS22, RNA in situ) PMID:14681479
- Nkx6-3: (TS23, RNA in situ) PMID:21267068
- Eci2: (TS22, RNA in situ) PMID:14681479
- Zfhx2os: (TS22, RNA in situ) PMID:16257534
- Gpr50: (TS23, RT-PCR) PMID:22860215; (TS28, RT-PCR) PMID:22860215; 2 more
- Abca2: (TS28, RT-PCR) PMID:22860215; (TS26, RT-PCR) PMID:22860215; 1 more
- Elfn1: (TS28, western) PMID:25047565
- Avpr1b: (TS28, RT-PCR)
- Dpysl3: (TS22, RNA in situ) PMID:14681479
- Rcan1: (TS22, RNA in situ) PMID:14681479
- Fuca2: (TS22, RNA in situ) PMID:14681479
- Scd1: (TS22, RNA in situ) PMID:14681479
- Ndn: (TS23, RNA in situ) PMID:12629158; (TS22, RNA in situ) PMID:14681479; 4 more
- Arid1a (AT-rich interaction domain 1A): (TS22, RNA in situ) PMID:14681479
- Pygo2: (TS20, RNA in situ) PMID:15234002
- 5830411J07Rik: (TS23, RNA in situ) PMID:21267068
- Ghrl: (TS22, RNA in situ) PMID:14681479
- Got1: (TS22, RNA in situ) PMID:14681479
- Lrrc3: (TS22, RNA in situ) PMID:14681479
- Adcy1: (TS22, RNA in situ) PMID:14681479; (TS23, RNA in situ) PMID:15844169; 1 more
- Grik2: (TS23, RNA in situ) PMID:21267068
- Polr3h: (TS22, RNA in situ) PMID:14681479
- Chd2: (TS22, RNA in situ) PMID:14681479
- Foxa1: (TS22, RNA in situ) PMID:14681479
- Esd (esterase D/formylglutathione hydrolase): (TS22, RNA in situ) PMID:14681479
- Gucy1b1 (guanylate cyclase 1, soluble, beta 1): (TS22, RNA in situ) PMID:14681479
- Drd5: (TS28, RT-PCR)
- Pgghg: (TS22, RNA in situ) PMID:14681479
- Syne1: (TS22, RNA in situ) PMID:14681479
- Pdxk (pyridoxal (pyridoxine, vitamin B6) kinase): (TS22, RNA in situ) PMID:14681479
- Cdk11b: (TS22, RNA in situ) PMID:14681479
- Chrna2: (TS28, RT-PCR)
- Wwox: (TS20, immunohistochemistry) PMID:15026124; (TS24, immunohistochemistry) PMID:15026124; 4 more
- Ywhah: (TS22, RNA in situ) PMID:14681479
- Etfdh (electron transferring flavoprotein, dehydrogenase): (TS22, RNA in situ) PMID:14681479
- Plxnc1: (TS22, RNA in situ) PMID:14681479; (TS22, RNA in situ) PMID:17953485
- Wnk1: (TS22, RNA in situ) PMID:14681479
- Tcf4: (TS22, RNA in situ) PMID:14681479
- Acadm: (TS22, RNA in situ) PMID:14681479
- Alg2: (TS22, RNA in situ) PMID:14681479
- Tal1: (TS21, RNA in situ) PMID:9931488
- Dusp14: (TS22, RNA in situ) PMID:14681479
- Ptgs1: (TS22, RNA in situ) PMID:14681479
- Reg3b: (TS23, RNA in situ) PMID:21681751; (TS26, RNA in situ) PMID:21681751
- Nefl: (TS23, RNA in situ) PMID:7720210
- Cyp2j6: (TS22, RNA in situ) PMID:14681479
- Etfa: (TS22, RNA in situ) PMID:14681479
- S1pr4: (TS28, RT-PCR)
- Grm1: (TS22, RNA in situ) PMID:14681479; (TS22, RNA in situ) PMID:17953485
- Padi2 (peptidyl arginine deiminase, type II): (TS28, western) PMID:19830834
- Os9: (TS22, RNA in situ) PMID:14681479
- Scd2 (stearoyl-Coenzyme A desaturase 2): (TS22, RNA in situ) PMID:14681479
- Polr2l: (TS22, RNA in situ) PMID:14681479
- Eif2b1: (TS23, RNA in situ) PMID:21267068
- Sema6c: (TS28, RT-PCR)
- Efnb1: (TS22, RNA in situ) PMID:14681479
- Runx1: (TS22, RNA in situ) PMID:14681479
- Cpt1c: (TS22, RNA in situ) PMID:14681479
- Atp5mg: (TS22, RNA in situ) PMID:14681479
- Slc35b4: (TS22, RNA in situ) PMID:14681479
- Pld1: (TS22, RNA in situ) PMID:14681479
- Bcat2: (TS22, RNA in situ) PMID:14681479
- Megf9: (TS26, immunohistochemistry) PMID:16981854; (TS27, immunohistochemistry) PMID:16981854
- AI606473: (TS22, RNA in situ) PMID:14681479
- Agps (alkylglycerone phosphate synthase): (TS22, RNA in situ) PMID:14681479
- Pax6: (TS22, RNA in situ) PMID:14681479; (TS22, RNA in situ) PMID:17953485; 5 more
- Scly: (TS22, RNA in situ) PMID:14681479
- Chat: (TS22, RNA in situ) PMID:14681479; (TS28, knock-in reporter) PMID:25071457
- Rtn3: (TS28, RNA in situ) PMID:14664809
- Acadvl: (TS22, RNA in situ) PMID:14681479
- Spc25: (TS23, RNA in situ) PMID:21267068
- Acss1: (TS22, RNA in situ) PMID:14681479
- Calm3: (TS25, RNA in situ) PMID:25519244; (TS22, RNA in situ) PMID:25519244; 1 more
- Ncam2: (TS22, RNA in situ) PMID:14681479
- Fzd3: (TS22, RNA in situ) PMID:14681479
- Rspo1: (TS20, RNA in situ) PMID:17035101; (TS25, RNA in situ) PMID:17035101; 1 more
- Id4: (TS20, RNA in situ) PMID:7547505
- Glrb: (TS22, RNA in situ) PMID:14681479
- B3galt2: (TS22, RNA in situ) PMID:14681479
- Foxi1: (TS22, RNA in situ) PMID:14681479
- Comt: (TS22, RNA in situ) PMID:14681479
- Plcd4: (TS22, RNA in situ) PMID:14681479
- Guk1: (TS22, RNA in situ) PMID:14681479
- Slc6a5 (solute carrier family 6 (neurotransmitter transporter, glycine), member 5): (TS23, RNA in situ) PMID:21267068
- Lancl1: (TS22, RNA in situ) PMID:14681479
- Cntn3: (TS22, RNA in situ) PMID:14681479
- Pcsk1: (TS22, RNA in situ) PMID:14681479
- Hsd17b12: (TS22, RNA in situ) PMID:14681479
- Ndel1 (nudE neurodevelopment protein 1 like 1): (TS22, RNA in situ) PMID:14681479
- Gadd45g: (TS22, RNA in situ) PMID:14681479
- Cacna2d2: (TS21, RNA in situ) PMID:15331424
- Erg: (TS22, RNA in situ) PMID:14681479
- Slc7a8: (TS28, RT-PCR)
- Rian: (TS23, RNA in situ) PMID:21855964; (TS23, RNA in situ) PMID:21305344
- Arg2: (TS22, RNA in situ) PMID:14681479
- Elk1: (TS22, RNA in situ) PMID:14681479
- Meis2: (TS22, RNA in situ) PMID:9337138; (TS22, RNA in situ) PMID:14681479
- Wnt9a: (TS22, RNA in situ) PMID:14681479
- Ckb: (TS22, RNA in situ) PMID:14681479
- Tab2: (TS22, RNA in situ) PMID:14681479
- Scg2: (TS22, RNA in situ) PMID:14681479
- Fam135b: (TS23, RNA in situ) PMID:21267068
- Septin7: (TS22, RNA in situ) PMID:14681479
- Phox2a: (TS22, RNA in situ) PMID:14681479; (TS21, immunohistochemistry) PMID:8922421; 1 more
- Plcb4: (TS22, RNA in situ) PMID:14681479
- Ftcd: (TS22, RNA in situ) PMID:14681479
- Hoxd3: (TS22, RNA in situ) PMID:8710855; (TS25, RNA in situ) PMID:8710855; 1 more
- Pbk: (TS22, RNA in situ) PMID:14681479
- Galnt18: (TS22, RNA in situ) PMID:14681479
- Pdha2: (TS22, RNA in situ) PMID:14681479
- Suclg1: (TS22, RNA in situ) PMID:14681479; (TS22, RNA in situ) PMID:17626619
- S100b: (TS22, RNA in situ) PMID:14681479; (TS24, immunohistochemistry) PMID:19679874
- Atp5f1a: (TS22, RNA in situ) PMID:14681479
- Gbp2: (TS22, RNA in situ) PMID:14681479
- Trpm2: (TS22, RNA in situ) PMID:14681479
- Siae: (TS22, RNA in situ) PMID:14681479
- Mthfd1: (TS22, RNA in situ) PMID:14681479
- Ak4: (TS22, RNA in situ) PMID:14681479
- Aldh7a1: (TS22, RNA in situ) PMID:14681479
- B4galt6 (UDP-Gal:betaGlcNAc beta 1,4-galactosyltransferase, polypeptide 6): (TS22, RNA in situ) PMID:14681479
- Gabrq: (TS28, RT-PCR)
- Cdh9: (TS22, RNA in situ) PMID:14681479
- Ptprg: (TS25, knock-in reporter) PMID:16782895; (TS22, knock-in reporter) PMID:16782895
- Rbfox3: (TS27, immunohistochemistry) PMID:20667107
- Cnot1: (TS22, RNA in situ) PMID:14681479; (TS28, western) PMID:21741365
- Plcb3: (TS22, RNA in situ) PMID:14681479
- Sdha: (TS22, RNA in situ) PMID:14681479; (TS22, RNA in situ) PMID:17626619
- Arnt2: (TS27, RNA in situ) PMID:12502753; (TS23, RNA in situ) PMID:12502753; 2 more
- Sema3c: (TS22, RNA in situ) PMID:14681479
- Tmem87b: (TS23, RNA in situ) PMID:21267068
- Akr1b8: (TS22, RNA in situ) PMID:14681479
- Zfp503: (TS22, RNA in situ) PMID:14681479; (TS22, RNA in situ) PMID:21945624; 1 more
- Bach1: (TS22, RNA in situ) PMID:14681479
- Dcx: (TS21, immunohistochemistry) PMID:18651664
- Hars1: (TS22, RNA in situ) PMID:14681479
- Cbr1: (TS22, RNA in situ) PMID:14681479
- B3gat1 (beta-1,3-glucuronyltransferase 1): (TS22, RNA in situ) PMID:14681479
- Mtmr1: (TS22, RNA in situ) PMID:14681479; (TS28, RT-PCR)
- Cp: (TS22, RNA in situ) PMID:14681479
- Npl: (TS22, RNA in situ) PMID:14681479
- Hadha: (TS22, RNA in situ) PMID:14681479
- Ncoa6: (TS22, RNA in situ) PMID:14681479
- Cdkn1c: (TS22, RNA in situ) PMID:14681479
- Cd81: (TS22, RNA in situ) PMID:14681479
- Gmpr: (TS22, RNA in situ) PMID:14681479
- Bak1: (TS28, RNase protection) PMID:11278671
- Rrm2b (ribonucleotide reductase M2 B (TP53 inducible)): (TS22, RNA in situ) PMID:14681479
- Pnrc1: (TS22, RNA in situ) PMID:14681479
- Wnt10a: (TS28, northern) PMID:8875992
- Stat3: (TS22, immunohistochemistry) PMID:15366002
- Pcp4: (TS22, RNA in situ) PMID:12609609; (TS22, RNA in situ) PMID:14681479; 1 more
- Ctnnb1: (TS22, RNA in situ) PMID:14681479
- Kcnip1: (TS28, RT-PCR) PMID:16112838
- Ctps2: (TS22, RNA in situ) PMID:14681479
- Wif1: (TS22, RNA in situ) PMID:14681479
- Ccnd2: (TS22, RNA in situ) PMID:14681479
- Aatf: (TS23, knock-in reporter) PMID:11071758; (TS22, RNA in situ) PMID:14681479
- Hoxc5: (TS23, RNA in situ) PMID:21267068
- Pde7a: (TS22, RNA in situ) PMID:14681479
- Spag5: (TS22, RNA in situ) PMID:14681479
- Abcc9: (TS22, RNA in situ) PMID:14681479
- Hexb: (TS22, RNA in situ) PMID:14681479
- P4ha3: (TS22, RNA in situ) PMID:14681479
- Fgfbp1: (TS20, immunohistochemistry) PMID:11819092
- Oat: (TS22, RNA in situ) PMID:14681479
- Wnt8a: (TS22, RNA in situ) PMID:14681479
- Cacng3: (TS28, RT-PCR)
- Adcy2: (TS28, RNA in situ) PMID:16615126; (TS22, RNA in situ) PMID:14681479
- Dlx3: (TS22, RNA in situ) PMID:14681479
- Kirrel2: (TS20, RNA in situ) PMID:20004188; (TS20, RNA in situ) PMID:15927725; 2 more
- Me2: (TS22, RNA in situ) PMID:14681479
- Kitl: (TS22, RNA in situ) PMID:14681479
- Rmst: (TS28, northern) PMID:20062813
- Rfx2: (TS22, RNA in situ) PMID:14681479
- Crb1: (TS22, RNA in situ) PMID:14681479
- Rabac1: (TS23, RNA in situ) PMID:21267068
- Pknox1: (TS28, RNase protection) PMID:10381567
- Mtmr7: (TS22, RNA in situ) PMID:14681479
- Kdr: (TS20, RNA in situ) PMID:8423988
- Nr1d2: (TS22, RNA in situ) PMID:14681479; (TS20, RNA in situ) PMID:9620453
- Ca10: (TS22, RNA in situ) PMID:14681479; (TS28, immunohistochemistry) PMID:12531530
- Cox4i2: (TS22, RNA in situ) PMID:14681479
- Cpd: (TS22, RNA in situ) PMID:14681479
- Csrp1: (TS22, RNA in situ) PMID:14681479
- Lsamp: (TS22, RNA in situ) PMID:14681479
- Fah: (TS22, RNA in situ) PMID:14681479
- Bicral: (TS22, RNA in situ) PMID:14681479
- Rxfp3: (TS24, RNA in situ) PMID:15351514; (TS26, RNA in situ) PMID:15351514
- Nfrkb: (TS22, RNA in situ) PMID:14681479
- Txnip: (TS22, RNA in situ) PMID:14681479
- Pvalb: (TS28, knock-in reporter) PMID:25071457
- Ryk: (TS22, RNA in situ) PMID:14681479
- Arf3: (TS22, RNA in situ) PMID:14681479
- Abcd3: (TS22, RNA in situ) PMID:14681479
- Akap8: (TS22, RNA in situ) PMID:14681479
- Bmal1: (TS28, western) PMID:41501308
- Cdh11 (cadherin 11): (TS22, RNA in situ) PMID:14681479
- Hyls1: (TS23, RNA in situ) PMID:15843405
- Wnt3: (TS20, RNA in situ) PMID:7687285; (TS22, RNA in situ) PMID:17953485; 2 more
- Lgi3: (TS28, RT-PCR) PMID:16545924; (TS23, RT-PCR) PMID:16545924; 1 more
- Prkcd: (TS21, immunohistochemistry) PMID:23305608; (TS21, knock-in reporter) PMID:23305608
- Ubr4: (TS22, RNA in situ) PMID:14681479
- Ywhae: (TS22, RNA in situ) PMID:14681479
- Itga4: (TS22, RNA in situ) PMID:14681479
- Tnni3: (TS22, RNA in situ) PMID:14681479
- Glud1: (TS22, RNA in situ) PMID:14681479
- Kars1: (TS22, RNA in situ) PMID:14681479
- Rspo4 (R-spondin 4): (TS23, RNA in situ) PMID:17035101; (TS25, RNA in situ) PMID:17035101; 1 more
- Idh1: (TS22, RNA in situ) PMID:14681479
- Pycr2 (pyrroline-5-carboxylate reductase family, member 2): (TS22, RNA in situ) PMID:14681479
- Abcd2 (ATP-binding cassette, sub-family D member 2): (TS22, RNA in situ) PMID:14681479
- Vsnl1: (TS21, RNA in situ) PMID:22138150; (TS23, immunohistochemistry) PMID:22138150; 1 more
- Phb2: (TS22, RNA in situ) PMID:14681479
- Grik1 (glutamate receptor, ionotropic, kainate 1): (TS22, RNA in situ) PMID:14681479
- Dtx1: (TS22, RNA in situ) PMID:14681479; (TS22, RNA in situ) PMID:17953485
- Pcx: (TS22, RNA in situ) PMID:14681479
- Mtf2: (TS22, RNA in situ) PMID:14681479
- Memo1: (TS22, RNA in situ) PMID:14681479

Structure: medulla oblongata
Identifier: EMAPA:17550
Parent terms: part of hindbrain
Child terms with annotated genes: medulla oblongata floor plate (95); medulla oblongata lateral wall (1293); medulla oblongata roof (93); area postrema (11); cuneate nucleus (19); dorsal motor nucleus of vagus nerve (27); gigantocellular reticular nucleus (23); hypoglossal nucleus (26); lateral reticular nucleus (14); medial vestibular nucleus (14); nucleus ambiguus (10); raphe magnus nucleus (6); raphe pallidus nucleus (4); solitary tract nucleus (23); spinal vestibular nucleus (8); pyramidal decussation (2); magnocellular reticular nucleus (1)
